GO term: regulation of mRNA splicing, via spliceosome
Species: Rattus norvegicus
Database: Gene Ontology annotations
Description: Any process that modulates the frequency, rate or extent of mRNA splicing via a spliceosomal mechanism.
Identifier: GO:0048024
Synonyms: regulation of nuclear mRNA splicing, via spliceosome
Parent terms: is a regulation of RNA splicing; is a regulation of mRNA processing
Regulates: regulates mRNA splicing, via spliceosome
Child terms with annotated genes: regulation of alternative mRNA splicing, via spliceosome (73); negative regulation of mRNA splicing, via spliceosome (26); positive regulation of mRNA splicing, via spliceosome (24); regulation of mRNA cis splicing, via spliceosome (3)
Aspect: biological process
Evidence codes: IBA biological aspect of ancestor; IEA electronic annotation; ISO sequence orthology; ISS sequence or structural similarity

Genes annotated directly (9):
- Ythdc1 (YTH N6-methyladenosine RNA binding protein C1): involved in, ISS; ISO
- Son (SON DNA and RNA binding protein): involved in, IBA; IEA; ISO
- Celf4 (CUGBP, Elav-like family member 4): involved in, IEA
- Qki (QKI, KH domain containing RNA binding): involved in, ISS; IBA; ISO
- Hnrnpk (heterogeneous nuclear ribonucleoprotein K): involved in, IBA
- LOC100359916 (heterogeneous nuclear ribonucleoprotein K-like): involved in, IBA
- Larp7 (La ribonucleoprotein 7, transcriptional regulator): involved in, ISS; IEA; ISO
- Cdk11b (cyclin-dependent kinase 11B): involved in, ISS; IBA; ISO
- Jmjd6 (jumonji domain containing 6, arginine demethylase and lysine hydroxylase): involved in, ISS; IEA; ISO

Genes annotated directly: involved in, IEA; ISO (8):
- Khdrbs1 (KH RNA binding domain containing, signal transduction associated 1)
- Khdrbs2 (KH RNA binding domain containing, signal transduction associated 2)
- Khdrbs3 (KH RNA binding domain containing, signal transduction associated 3)
- Rbm20 (RNA binding motif protein 20)
- Rbm39 (RNA binding motif protein 39)
- Srsf10 (serine and arginine rich splicing factor 10)
- Srsf3 (serine and arginine rich splicing factor 3)
- Tia1 (TIA1 cytotoxic granule-associated RNA binding protein)

Genes annotated directly: involved in, ISO (7):
- Ccnl1 (cyclin L1)
- Ccnl2 (cyclin L2)
- Cdk11bl1 (cyclin-dependent kinase 11B like 1)
- H1f2 (H1.2 linker histone, cluster member)
- H4f3 (H1.3 linker histone, cluster member)
- Mettl16 (methyltransferase 16, RNA N6-adenosine)
- Sap30bp (SAP30 binding protein)

Shown not to apply (1):
- Mettl16 : involved in, ISO

Further genes annotated to more specific terms (95):
- Srsf1 (serine and arginine rich splicing factor 1)
- Banp (Btg3 associated nuclear protein)
- Prpf19 (pre-mRNA processing factor 19)
- Rbm4 (RNA binding motif protein 4)
- Sap18 (Sin3A associated protein 18)
- Rbm5 (RNA binding motif protein 5)
- Rbfox2 (RNA binding fox-1 homolog 2)
- Celf5 (CUGBP, Elav-like family member 5)
- Lmntd2 (lamin tail domain containing 2)
- Ddx5 (DEAD-box helicase 5)
- Sfswap (splicing factor SWAP)
- Srsf4 (serine and arginine rich splicing factor 4)
- Tra2a (transformer 2 alpha)
- Smu1 (SMU1, DNA replication regulator and spliceosomal factor)
- Arb2a (ARB2 cotranscriptional regulator A)
- Ptbp3 (polypyrimidine tract binding protein 3)
- Celf2 (CUGBP, Elav-like family member 2)
- Rbpms (RNA binding protein, mRNA processing factor)
- Rbm47 (RNA binding motif protein 47)
- Ncbp1 (nuclear cap binding protein subunit 1)
- Arglu1 (arginine and glutamate rich 1)
- Pcbp4 (poly(rC) binding protein 4)
- Zfp64 (zinc finger protein 64)
- Akr1c1 (aldo-keto reductase family 1, member C1)
- Rbm25 (RNA binding motif protein 25)
- Wtap (WT1 associated protein)
- Thrap3 (thyroid hormone receptor associated protein 3)
- Ddx17 (DEAD-box helicase 17)
- Rbm11 (RNA binding motif protein 11)
- Eif4a3 (eukaryotic translation initiation factor 4A3)
- Nova1 (NOVA alternative splicing regulator 1)
- Hmx2 (H6 family homeobox 2)
- Nup98 (nucleoporin 98 and 96 precursor)
- Mbnl3 (muscleblind-like splicing regulator 3)
- Hnrnpa1 (heterogeneous nuclear ribonucleoprotein A1)
- Rbmx (RNA binding motif protein, X-linked)
- Tra2b (transformer 2 beta)
- Hnrnpu (heterogeneous nuclear ribonucleoprotein U)
- C1qbp (complement C1q binding protein)
- Puf60 (poly-U binding splicing factor 60)
- Srrm4 (serine/arginine repetitive matrix 4)
- Acin1 (apoptotic chromatin condensation inducer 1)
- Srsf6 (serine and arginine rich splicing factor 6)
- Srsf9 (serine and arginine rich splicing factor 9)
- Snrnp70 (small nuclear ribonucleoprotein U1 subunit 70)
- Exosc10 (exosome component 10)
- Srsf2 (serine and arginine rich splicing factor 2)
- Rnps1 (RNA binding protein with serine rich domain 1)
- Rbm15b (RNA binding motif protein 15B)
- Upf1 (UPF1, RNA helicase and ATPase)
- Dazap1 (DAZ associated protein 1)
- Rest (RE1-silencing transcription factor)
- Nsrp1 (nuclear speckle splicing regulatory protein 1)
- Celf1 (CUGBP, Elav-like family member 1)
- Myod1 (myogenic differentiation 1)
- Zbtb7a (zinc finger and BTB domain containing 7A)
- Magoh (mago homolog, exon junction complex subunit)
- Rbfox1 (RNA binding fox-1 homolog 1)
- Rbm7 (RNA binding motif protein 7)
- Rps6kb1 (ribosomal protein S6 kinase B1)
- Rbm15 (RNA binding motif protein 15)
- Rbm4b (RNA binding motif protein 4B)
- U2af2 (U2 small nuclear RNA auxiliary factor 2)
- Mbnl1 (muscleblind-like splicing regulator 1)
- Hnrnpl (heterogeneous nuclear ribonucleoprotein L)
- Rbfox3 (RNA binding fox-1 homolog 3)
- Fblim1 (filamin binding LIM protein 1)
- Mbnl2 (muscleblind-like splicing regulator 2)
- Rbm42 (RNA binding motif protein 42)
- Fmr1 (fragile X messenger ribonucleoprotein 1)
- Snw1 (SNW domain containing 1)
- Prdx6 (peroxiredoxin 6)
- Rbm10 (RNA binding motif protein 10)
- Srsf12 (serine and arginine rich splicing factor 12)
- Srsf7 (serine and arginine rich splicing factor 7)
- Nova2 (NOVA alternative splicing regulator 2)
- Dyrk1a (dual specificity tyrosine phosphorylation regulated kinase 1A)
- Ddx43 (DEAD-box helicase 43)
- Npm1 (nucleophosmin 1)
- Ptbp1 (polypyrimidine tract binding protein 1)
- Slc39a5 (solute carrier family 39 member 5)
- Rbm8a (RNA binding motif protein 8A)
- Celf3 (CUGBP, Elav-like family member 3)
- Thumpd2 (THUMP domain 2 tRNA and snRNA guanosine methyltransferase)
- Celf6 (CUGBP, Elav-like family member 6)
- Rbm14 (RNA binding motif protein 14)
- Hspa8 (heat shock protein family A (Hsp70) member 8)
- Srsf5 (serine and arginine rich splicing factor 5)
- Rbmxl1 (Rbmx like 1)
- Rbm24 (RNA binding motif protein 24)
- Hnrnpa2b1 (heterogeneous nuclear ribonucleoprotein A2/B1)
- Srsf19 (serine and arginine rich splicing factor 19)
- Rbpms2 (RNA binding protein, mRNA processing factor 2)
- Obi1 (ORC ubiquitin ligase 1)
- Eif1 (eukaryotic translation initiation factor 1)
